Organism: Homo sapiens
Source: Enrichr library DisGeNET
Set type: genes associated with a disease
Resource: https://www.disgenet.org

Genes (31):
MMP7 DCN COL7A1 IGFBP3 CAT THBS1 TP53 PIK3CG TIMP1 CD44 ATN1 HMGB1 TIMP2 GRIP1 MMP9 SLCO1B3 SERPINA13P HBEGF CDKN2A VEGFA MMP3 FN1 TGM2 MMP2 PIK3CD
RIMS2 EGF PIK3CA MMP1 ITGB1 PIK3CB

Gene set: Hallopeau-Siemens Disease
